Organism: Arabidopsis thaliana
Source: Gene Ontology annotations
Aspect: biological process
Evidence codes: IMP mutant phenotype

Genes annotated directly (2):
- PES1 (Esterase/lipase/thioesterase family protein): involved in, IMP PMID:22623494
- PES2 (Esterase/lipase/thioesterase family protein): involved in, IMP PMID:22623494

Further genes annotated to more specific terms (1):
- ABCA9 (ABC2 homolog 11)

GO term: regulation of triglyceride biosynthetic process
Any process that modulates the rate, frequency, or extent of triglyceride biosynthesis. Triglyceride biosynthesis is the collection of chemical reactions and pathways resulting in the formation of triglyceride, any triester of glycerol.
Identifier: GO:0010866
Synonyms: regulation of triacylglycerol biosynthetic process
Parent terms: is a regulation of lipid biosynthetic process; is a regulation of triglyceride metabolic process
Regulates: regulates triglyceride biosynthetic process
Child terms with annotated genes: positive regulation of triglyceride biosynthetic process (1)
